Compound: DIMIRACETAM
Species: Homo sapiens
Database: DGIdb

Targets (4):
- GRIN2C (glutamate ionotropic receptor NMDA type subunit 2C): TdgClinicalTrial
- GRIN2A (glutamate ionotropic receptor NMDA type subunit 2A): TdgClinicalTrial
- GRIN2B (glutamate ionotropic receptor NMDA type subunit 2B): TdgClinicalTrial
- GRIN2D (glutamate ionotropic receptor NMDA type subunit 2D): TdgClinicalTrial
